# gastric cancer drug resistance

Organism: Homo sapiens
Source: Enrichr library Enrichr Users Contributed Lists 2020
Set type: gene lists contributed by users
Resource: https://maayanlab.cloud/Enrichr

Genes (371):
HOMER2 TRIM15 DAZL CFH RAB17 PPM1E RGS11 SH3GL2 KRT23 EPN3 SLIT2 ALS2CL PSG3 DAZ3 TMEM139 TNNI2 SCNN1A SCEL MMP7 MX2 SEMA6A CBS S100A3 DUSP6 ITGA3
CADPS SLC43A3 ALG11 CKB NNMT PMEPA1 SOX9 ELOVL5 ABCC3 LRCH2 PLEKHA4 TRPC1 ADAP2 CALB2 UGT2B11 PPP1R1B SERPINA1 GRB7 EIF1AY KLK11 EIF1AX PDPN FHL1 SV2A SLC9A2
CABYR SLC47A1 SALL2 MST1R CRIP1 LASP1 IRF9 VIM EFR3A HAND1 BNIP3 SDC1 TM4SF1 AGTPBP1 PARP10 MUC1 SLFN13 EBF3 KRT15 SLPI MSLN BASP1 STAT1 SLC47A2 LCN2
IGFL3 CASP5 UGT1A6 CCND2 MAP1LC3A CSRP1 SNHG8 AKR1C4 CAND2 MOCS1 ADAMTSL2 COL4A1 FGD3 IRX2 SAMD9L PLEK2 NQO1 PRKD1 CXCL6 RASAL1 FERMT2 DENND2D LPAR5 SULT2B1 NELL2
HOXB8 MATK SLCO1B7 UNC13D SGCE SERPINB5 CTSZ CGNL1 AP1S2 GPRC5A TNFRSF10B SNCA TNFRSF10D PIGF ATP6V0E2 PHLDB2 SLC2A1 PDLIM3 TRIM9 PCDH17 AXIN2 NIPAL4 TMPRSS3 ITGB4 PLCH2
GSDMD EDAR LAMA1 ITPRIPL1 AHNAK PSD4 UGT2B7 FGFR3 OSBPL7 LHX2 ANXA9 RHOD PLEKHA6 FOXQ1 KRTCAP3 MNDA LAD1 UGT2B10 IFI27L1 PRR15L MX1 IFFO1 HES6 UGT2B4 UCHL1
BAIAP2L2 JUNB IFI44 S100A6 ALDH3B2 OPLAH ELF3 UGT2B17 ERBB2 MPDZ MYH10 KCNN4 IGFBP6 PSG4 PYHIN1 STOM KCNG1 EHF CLDN7 AKR1C1 IFIT3 GLDC GPX2 EML1 SCML2
LAMC2 S100A16 HSPA1A HOXB2 UGT2B28 CEACAM7 BCL11A MMP28 RAPGEFL1 IGFL2 XIST ALDH1A2 ST14 KRT16 DENND5A SLCO1B1 GAMT TNFRSF10C KLK1 LAMB3 WNT11 NRCAM PSG1 TNFRSF14 ANKRD22
CDC42EP4 MLPH KRT19 AKR1C3 MUC20 ASB9 ACSL5 RBM20 OAS2 PLAC8 UGT2B15 SYNM SLCO1B3 IFIT1 FBN2 GSTM2 TET1 HSH2D IFI44L BEX2 GPC4 IFI27L2 KCNT1 GATM CLRN3
IFI27 TNFRSF10A PRKX MIA DTNA F3 NDP CYP4F3 COCH GSTT1 GPR35 KLK7 TUSC3 PAXIP1 NTSR1 SYT8 TMEM125 GRHL2 MALL PSG6 S100A4 PROM2 RPS4X EPB41L3 HOXD10
FGF3 FAM184A SUSD2 TGFBI IGDCC3 ILDR1 DCBLD2 AQP5 RAB25 GSDMC PABPC4L BEX4 MYOF CEACAM5 FGF20 RAB7B ETS2 ARHGAP23 ANXA2 LIN28B DOCK11 MLKL PYCARD NINJ2 ANXA3
TRIM31 CMBL MAOB FSD1 SMAD4 HSPA1B SDR42E1 IGFBP5 KRT6C PRKY KCTD14 DAZ2 ODAM CDC42EP5 THBS1 PSG9 OAS1 BEX1 TUB SH3RF2 FIBCD1 PSMB8 GHR FERMT1 MSX1
CEACAM1 SP100 FZD9 PSG7 DNAJC12 MESP1 WASF3 CLIC3 ALDH3A1 SLC35B4 GJB3 TRIM29 DNAJA4 LFNG KRT4 CXCL5 SYTL2 KLK6 KRT6B TNS3 KRT80 EVPL TSTD1 TRIM16 ELOVL4
TACSTD2 CDH2 STC2 PRSS8 ALDH1A1 TSPAN18 CDC50B PTK6 KRABD3 AKR1C2 SLFN11 RASL12 DSG3 VSNL1 LTBR PSG8 FAM111A KCNB2 EVL ANXA2P2 DAZ4 KRT6A TRIM16L MFAP5 PHLDA1
CEACAM6 HKDC1 GNA15 BMP4 KRT7 IFIT1B KIAA1671 AMPH SLAIN1 ARHGEF6 IGFL4 ALDH3B1 KRT17 STRA6 CASP4 CADM1 OASL HOXA10 TMEM154 DAZ1 FSTL1
